Organism: Mus musculus (genes given as human orthologs)
Source: Harmonizome dataset MPO Gene-Phenotype Associations
Set type: phenotype
Association: gene-phenotype associations from phenotyping studies of knockout mice
Measurement: association by various assays depending on phenotype

Genes (27):
- APEX1 (apurinic/apyrimidinic endodeoxyribonuclease 1)
- APOE (apolipoprotein E)
- APPL1 (adaptor protein, phosphotyrosine interacting with PH domain and leucine zipper 1)
- ASL (argininosuccinate lyase)
- BMAL1 (basic helix-loop-helix ARNT like 1)
- CHRM3 (cholinergic receptor muscarinic 3)
- CTH (cystathionine gamma-lyase)
- EDNRB (endothelin receptor type B)
- IER3 (immediate early response 3)
- IRS1 (insulin receptor substrate 1)
- IRS2 (insulin receptor substrate 2)
- KCNN4 (potassium calcium-activated channel subfamily N member 4)
- KLK3 (kallikrein related peptidase 3)
- NOS3 (nitric oxide synthase 3)
- P2RY6 (pyrimidinergic receptor P2Y6)
- PDC (phosducin)
- PECAM1 (platelet and endothelial cell adhesion molecule 1)
- PRKG1 (protein kinase cGMP-dependent 1)
- PTGDR (prostaglandin D2 receptor)
- PTK2B (protein tyrosine kinase 2 beta)
- PTPRM (protein tyrosine phosphatase receptor type M)
- RAMP1 (receptor activity modifying protein 1)
- RGS2 (regulator of G protein signaling 2)
- SLC4A7 (solute carrier family 4 member 7)
- SMAD6 (SMAD family member 6)
- TIMP3 (TIMP metallopeptidase inhibitor 3)
- TRPC4 (transient receptor potential cation channel subfamily C member 4)

Gene set: decreased vasodilation
less than the expected or normal widening of the lumen of the blood vessels (Mammalian Phenotype Ontology, MP_0005591)
Link: http://www.informatics.jax.org/searches/Phat.cgi?id=MP:0005591
